Organism: Homo sapiens
Source: Harmonizome dataset JASPAR Predicted Human Transcription Factor Targets 2025
Set type: transcription factor
Association: target gene-transcription factor associations predicted using known transcription factor binding site motifs
Measurement: association by computational motif search

Genes (2500):
SYCE3, TAF4, CPLX1, IGLON5, PPP2R5C, ARRDC1, ASMTL, R3HDM4, RFLNA, CAMK2G, LEPROT, MRPL23, TMEM240, LMBR1, GAREM2, ZNF512B, GSDMA, ZXDC, PASD1, TESMIN, PRDM15, WDR45B, TRABD2B, SRMS, HIPK2,
ADCY8, CLMN, MEX3D, RORA, PHF7, GRID1, NXN, RNF213, ZBTB7A, ECHS1, RNASE7, KIFC2, TVP23C-CDRT4, BAIAP2L1, RNASEH1, BCORL1, CUEDC1, MGAT4B, CSNK2A2, CCDC110, PKDCC, NOVA2, UBE2L5, ADNP, CARM1,
LTBP3, KCNQ1, NETO1, TMEM253, PIWIL1, ZFP28, PMM1, CLSTN1, GDNF, CCDC92B, CPTP, ATP6V1E2, BSG, TMEM132C, LRP5, CYB5R1, UPP2, PLXNB2, TIMP2, KMT2C, COMMD3-BMI1, CARD19, PRDM16, CACNG4, RBPMS2,
FAM174C, NOC2L, MAP3K15, CELF6, NR1H2, NAT16, PPP2R3B, PLPP2, SLC45A4, AGRN, BMP8B, CCDC112, REV3L, AXIN1, LRIG1, MACF1, ARPIN-AP3S2, KCNH8, DOK7, CD99, PKMYT1, WEE2, DENND11, SND1, KREMEN2,
ZNF579, LHFPL3, PHRF1, SRCIN1, STK39, KAT6A, ZFR, ALPL, H4C15, PTPRH, ZCCHC14, DIRAS1, SLC25A23, ANKH, IGF2BP2, KLF3, FOXC1, ZNRF3, CCNI, KCNQ2, SUMO2, ACVR1, CTCFL, FAM78B, NR2F6,
SLC39A13-AS1, PXDN, BRD1, SALL3, MRPL41, INTS11, ZFP41, PDZD4, PIANP, SLC6A8, GRIK5, SMURF1, TGIF2-RAB5IF, STX1B, SLC25A29, ZNF618, PRRX2, METRNL, TSPYL2, BMP1, SCO2, FNDC10, DRD4, CAMK2N2, MPP3,
CACNA1H, PPP1R15B, SOX18, CDKN1C, ZFPM1, FBXL4, BACH2, PLCXD1, MIER2, SAMD14, TSPY10, CCDC188, PRKD2, NUDT14, SALL1, ZBTB7B, CAMK2N1, SLC22A31, HID1, USP34, TRIM17, KCNJ10, B3GAT1, SGSH, GSDMD,
QTGAL, TRAF3, RAI2, CACNA1B, FA2H, SOWAHC, CNIH3, RNF208, CTNNBIP1, RNF103, CANT1, KIF12, TCEA2, MSI1, LMNA, POLR1D, AKT3, GRTP1, SHANK1, PTPN12, TMEM276, ZNF319, GIGYF1, MLXIPL, RANBP9,
ANKRD9, CERS1, FGD1, CHD6, BRAF, PLPPR3, APCDD1, CAPZB, ARSD, TEAD3, RIMS4, TMEM40, SEPTIN10, MXD4, MAP4K2, DNMT3L, MAGEA9B, SACK1G, FBXO2, WWC3, ATXN2, LPCAT1, CDH23, LY6H, SAMD1,
SPAM1, EPHB4, SPNS1, PDLIM7, EFNB2, PPP1CA, PRICKLE4, FASN, ATRNL1, FXYD6-FXYD2, NRARP, PUSL1, SKIL, KCNK9, EML3, LRRC37A3, RGS11, SMIM29, VGF, SLC66A2, PDE8B, KAT2B, MFHAS1, NKX6-2, KDM2A,
RREB1, RFNG, SLC2A1, GATA2, MED13L, SLC66A3, MAP3K21, GSG1L, F8A2, ZC3H12C, RUNX1, DLGAP3, ARSA, IRF2BP2, IQUB, PPAN-P2RY11, CYS1, PARD3, DVL1, GNG4, SPATA6, ADRB1, RNF170, ZBTB21, LRRC73,
SLC12A7, TRIB2, SMAD2, MEX3A, PARD6G, MTSS2, CHEK2, UCMA, CRHR1, DBNDD1, ETF1, RTL6, MLLT1, GAS6, DOC2B, GLUL, SF1, GALNT9, NAA38, CREBBP, INSYN1, TP53I11, NPRL3, ASPNAT, DPYSL4,
HOXD10, ARHGAP22, VAMP2, DIP2C, KLHL17, HP1BP3, SCMH1, NCS1, ENPP1, KIF26A, DUSP8, INAFM1, AGAP1, EPHA1, MAGEA2, CDC25B, UBA3, CAMTA1, KCNK3, EN2, MYO19, AGO2, SLC2A4RG, EZR, CHML,
RGS9BP, DNPEP, PRKCA, PALM, PODNL1, B4GALT5, TTLL8, F8A3, ARHGDIG, CEP72, MAFA, GAS7, JPH4, CHRM4, CUL3, TBC1D10B, ZFYVE28, ZMYND19, DENND5B, NOVA1, GATAD2B, NPHP3, MAPK9, RHBDL3, ELOVL1,
VMAC, NT5DC3, SCT, APBB2, GNAQ, STK24, VPS37C, PRKX, CRB2, TULP4, PLD5, SLC25A1, KIF13B, SMIM10L2B, ROCK1, PINX1, POU4F2, SMURF2, PLCD3, FBXO11, TSC22D1, HERC4, CNNM4, SMIM24, POU6F1,
ZBTB34, NRTN, TRNP1, FOXF2, CENPB, RGMA, PTPRT, WDFY1, CARD11, ZNF347, GABRD, PPDPF, ZMYM2, PRAME, ZNF367, IRX2, KDELR2, MAN1C1, TRAPPC3, KHDRBS3, NGFR, IHH, SHC2, CSMD2, CSTB,
TFAP4, NCKAP5L, TUT4, POU3F2, CFAP99, TCF3, TARS3, KLF12, ZNF865, LOXL4, FYN, FUOM, MYL11, KCNMB4, TEX9, PUS1, TGFB1, ST6GALNAC4, ADAMTS2, EGR3, RASA4B, ZBTB25, ZNF362, DNER, CLYBL,
TRPM5, CNRIP1, F8A1, CDC42BPB, ADCY7, CSAG3, CHD3, KLK8, CCDC92, DYNC1LI1, RNF228, SLIT3, BEAN1, SPAG9, ELF4, PRSS27, JAG2, TWSG1, MTUS2, KCNK12, ECI2, JAKMIP1, TMEM164, CD177, ZSWIM9,
RNF157, SATB1, FAM193A, POGZ, MMS19, TBC1D10A, SMG6, ATP8B3, LHX4, PWWP2B, RGS19, OPRL1, LRRC14, YPEL3, TSHZ3, SEC14L5, UBTD2, TTYH3, ABTB1, ZYX, PDGFC, ENAH, UAP1L1, ANKS1B, BCL11A,
ZNF395, UBL4A, SAE1, PREX1, BAD, KLF16, PIKFYVE, NELFA, GABBR1, PDGFB, BEND7, ENOX1, HIF3A, SETBP1, FLII, TMEM121B, CASKIN1, EIF4G3, NHSL1, SLC5A3, RASGEF1A, VENTX, KLF4, JMJD7, JMJD7-PLA2G4B,
PTGES2, ARPC4-TTLL3, EHMT1, PFN1, AMMECR1L, DPF1, SESTD1, PURG, WRN, B4GALT1, WDR47, UNC13D, GDPD5, ESYT2, ARHGAP12, RABAC1, MAFK, ONECUT3, NEMP1, VSTM5, TMEM65, CCNF, FOXH1, AUTS2, SEPTIN5,
CACNG7, SCD5, ESAM, GREB1L, CEBPA, SLC25A6, CCKBR, RILPL1, CERK, TNFRSF13C, MLLT6, JAZF1, SYNC, SBNO2, NTF3, CELSR1, BRAT1, VEGFC, NELFB, PPP1R16A, RGS12, ANO1, SRRM3, COX20, SPRN,
KIAA1549, BOLA2B, GDF7, DPY19L1, SLC35E4, CYP46A1, TMEM163, IL11, SMIM44, SLC7A1, TBKBP1, ILKAP, CIB2, IDH3A, LLGL1, N4BP2L1, NOTCH2NLB, ZNF160, BHLHA15, SLC6A20, IDNK, ZBTB20, SCN5A, SOX11, KANK2,
SLC8A2, POU2F1, CASK, SH3GLB2, P3H3, CACNB1, CHRNA3, ZBTB44, NOG, ADRA2B, CACNB4, LRRC4B, ZNFX1, RASA2, ERN1, HOXD13, DRAP1, TRIM62, MMGT1, ENTPD8, CBX7, RPS6KA1, IFNGR2, DPP9, ZBTB46,
PFKL, INSYN2A, PANX2, ATP13A2, KLHL25, LMNTD2, EXD3, NOXA1, DENND10, NDST2, DNAAF9, SYNJ2, SQSTM1, VEZF1, LDOC1, PRKN, PLEKHA7, CORO1B, ULK1, ZNF611, MAX, AZIN2, FBN3, CRYZ, TYW3,
PPP2R2C, SDC3, SLC18A3, PYGO1, FOXF1, EPS15, HEG1, PIAS4, CACNG8, KLK6, NANOS1, NALF2, MMD2, PKP2, TAFA5, USP25, TMEM44, MEIS3, GSE1, PDPK1, FBXO33, TMEM150C, PATL1, IGF1R, CHKB,
MLLT3, FCHSD1, AMDHD2, ERFE, HIC1, HLA-DMA, NR1D2, KCTD1, SEMA3F, NECTIN2, SHKBP1, CISD3, GPC1, LNX1, TLE1, SCUBE1, RTN2, HRURF, GJB6, BEGAIN, DYNLL1, GOLGA6L2, MFGE8, HCN4, DPP4,
PABPC4, LMNB2, RAD21, RAB6B, VAX2, TRAP1, REV1, GAL3ST3, TNRC6C, KCNIP2, EPN1, FOXA2, MOB3A, NRAS, CRMP1, FOXE3, PDE9A, EFNA2, FZR1, ABCC8, ITM2C, SP3, ACBD4, NADSYN1, RASA4,
PIERCE1, SURF1, PID1, ECHDC3, INPP5F, ASTN1, TXN2, GATA5, STAG3, EEIG1, EIF4EBP1, H3C13, ARHGEF17, HES5, ZKSCAN2, NPHS1, MCM7, NUP160, B4GALNT3, FGFR3, LRRC10B, SLC27A4, TMEM50B, LRRC24, MXRA7,
MSRB2, C2CD4C, RNF38, ADGRB2, USP48, MARCKSL1, NSMF, BRD3, MAGED4B, TRMT61A, EPHX3, PLXNA3, PSME2, KCNC4, MROH1, BACE2, PPP6R1, TTC7B, FOXI3, FZD10, GNAZ, UBE2J2, GPRIN1, PMEPA1, CCSAP,
ZFP36L2, P2RX2, PRICKLE1, NACC2, PRKCSH, DRC4, BRD7, ADAM12, CSMD1, ZBED4, PRPSAP1, HDAC5, EPS8L2, MESP1, MCL1, STON1-GTF2A1L, SCRIB, LIN28A, KIF3C, GSC2, KDSR, PLXND1, SEZ6, CCNK, IFT25,
FBXL20, RAPGEF2, CCDC42, SDK1, ZIC5, NOL4L, ATL3, CCDC102A, PLD2, AFF4, LRRC38, TRIP6, GBX2, UBR5, MCF2L, WNT4, SUV39H2, H1-0, TPT1, LZTS1, SALL4, SHISA7, PTPMT1, CASZ1, MPST,
SPRY4, FOXO1, ABCC4, PRR5-ARHGAP8, PPP3CB, LY75-CD302, ZDHHC13, MED26, GRK5, PHF21A, CHSY3, VSTM2L, GPR137B, TMEM47, GTF2IRD2B, ETNK2, HAPLN4, FSCN1, PRSS12, RPL7, FOXD1, PHF12, NCOA3, SPRED2, KDM7A,
DEGS2, RNF145, SEMA4D, LINC02893, KCNB1, BBLN, ARHGAP23, C2CD2, ATP5ME, ANKRD10, BRF1, CD99L2, CHMP1A, SPATA33, PPP1R18, AP5B1, ASPHD2, CD164L2, SLTM, SNTA1, ARHGAP8, ARHGEF4, FMNL3, D2HGDH, PSIP1,
VAV2, ARHGAP9, CTSD, SS18L1, CBX2, TSPAN2, IQSEC1, SELENOO, SACK1F, FLNC, TSPAN17, AFAP1L1, PDZD2, SNTG2, FZD7, ANKLE2, CRTAC1, SPPL3, ENTPD2, PPFIA3, AFG3L2, CCDC122, ALX3, KCNG2, AGTPBP1,
ZNF511-PRAP1, ARHGEF1, CXXC4, GRIFIN, KPNA3, CLCF1, ZNF296, PPP4R1, CDK2AP1, ZNF516, PRXL2C, SH3BP2, DLL4, AFDN, NATD1, WASL, TNFRSF11A, MEIS1, FOXM1, TULP3, COX7A1, ASPHD1, MEF2D, GNB1, MBOAT2,
GCSH, ZNF704, SKIDA1, RHEB, CDYL2, WDFY3, CIMAP1B, TNFRSF12A, INSM1, UBE2Z, SYCE1, ZNF703, DLG5, BAMBI, RASA3, CLBA1, B3GAT2, HSDL1, DNAAF1, OAF, RECQL4, PITPNM2, FAM120C, SRPK1, CCN2,
LRFN1, IGF2BP3, PLA2G12A, REEP4, MAFB, CBLN3, SETD3, PTPRS, ZNF652, PLEKHN1, NR6A1, SUN1, ATP2A1, BACE1, PSCA, MARCHF10, ERBB4, CASTOR1, WHRN, CD24, WNT11, EFS, MAST3, NPPC, TSPAN32,
ZBTB24, EPOP, SORCS1, FAM131C, FGFR1, SGPP2, NRG3, TMEM151B, NUDT8, SRGAP2B, FAM131B, GFPT2, DOCK6, ASCL1, NR3C2, ATP11B, MAPK11, UBTD1, SUSD2, FBXL6, HYI, GOLGA2, FZD2, RNF126, RAB22A,
ING3, CEBPD, TGFA, TET3, TCTA, MAN1A1, NME3, CAPN5, SLC16A11, CDHR5, ADAMTSL5, CEBPB, XKR6, TPBGL, FLYWCH2, CRYL1, PEMT, ZFTA, DDX59, KDM4B, SUSD3, PKN1, CKB, TERT, TOX2,
SAMD11, COBL, SYCN, BCL9L, CDK9, SPATC1L, SMIM7, ALPK3, PRKD3, CRTC3, CITED4, RETREG1, LSM14B, NECTIN1, TELO2, PRR5, FBXL13, PRR18, EEA1, PIGZ, PABIR2, MYB, CHD1, CFAP418, CAMSAP1,
PABPC1, DLGAP4, HOOK3, IQGAP1, MYO1D, MYH9, FAM50A, SHISA8, NUAK1, TP73, MMS22L, RASIP1, DUSP16, STUB1, SCN1B, TMEM131L, EGLN1, PAFAH1B3, IRAK1, ZNF7, RFX4, AP1G1, SPPL2A, NAA10, ARHGAP4,
IRX5, MCUR1, SPINDOC, USP46, LNX2, XYLT1, CAMTA2, VARS1, DIAPH1, TPPP, TASOR, GNL1, RBMS1, PIP4K2A, CABLES2, INO80, SOX17, C1RL, CENPT, AURKAIP1, IDH2, GPR12, PPP1R3G, CPLX3, ZSWIM6,
BRINP1, ANO7, CXCR4, MVB12B, FBXL16, SOBP, PCDHB16, ADCY5, RING1, TMEM255B, AFMID, CHKA, HMCN2, SFRP1, MRPS34, SLC9A7, CDK5R2, MMP24OS, VWA1, TMEM38A, BRMS1L, UNC5C, ITGB4, TPSD1, NXPH3,
GOLGA6L10, RAP1GAP, MTCL1, MAPK15, MAP3K3, RRP36, STAC2, ADAM10, RHBDL1, DAGLA, SCGB3A1, PBX2, SLC16A2, GAB3, ZNF600, XPO5, SP4, CSAD, PNCK, SH3D19, DNAJC5, DNAJC22, ALOX5, CABP7, MYEF2,
SLC12A1, SCAF4, NEDD4, SSTR3, CAMK1D, NPY4R2, PROB1, LAG3, S100A10, GRIN2B, STRN, MAGED4, PRKCZ, HEBP1, KHK, UBAP2, USH1G, ATXN7L3, MRPL11, TMEM263, AGPAT2, PAH, CRACDL, MED14, SLC38A1,
KREMEN1, SMG1, SLCO4A1, STARD9, PPP1CC, MAGEA10, KDELR3, NDRG3, GAB4, TBX4, HSDL2, SRXN1, ACRBP, HOMER3, GRM2, RAB6A, ZNF888, ELAPOR2, KDM6B, NUTM2E, ZDHHC23, TRAF6, RAG1, ZFYVE21, BRD10,
GNA13, TLE5, MBTD1, PGBD5, SYPL1, CACNA2D1, KIF1C, ODAD1, EVA1B, CYB5R3, KIF21B, SUSD4, TMEM266, SOX8, RTN4RL2, SLCO3A1, UTP18, AIF1L, ZCCHC24, RDH10, TMEM158, CKS1B, PLEKHM1, TBC1D5, RND2,
TMEM245, CELSR2, HS3ST6, NTSR1, CDH4, TXNDC16, ZNF384, PSMA7, NLGN2, PAQR9, HNRNPL, KCNK1, MTURN, TTYH2, MYO1E, TMEM221, ACTC1, TOB2, TPGS1, ERBB3, ANKRD52, KLHL13, REPS2, RTL5, HEATR6,
TMCC2, SEPHS1, EOLA2, RFX3, NKX2-8, SPTBN2, PATZ1, TDRP, FAM110A, BEND5, CYFIP2, RHOT2, TCERG1L, PAQR5, CMTM4, HGSNAT, NPTXR, ST20-MTHFS, POC1B-GALNT4, GUCY1A2, KSR1, NRP1, SKAP1, SCAF1, DACT2,
MBD6, OPRD1, NFATC1, GPSM1, KCNE5, VOPP1, ST6GALNAC2, MMP11, EVC, TNFRSF21, EOGT, CHCHD10, PCDH10, BICC1, KANSL1, DCAF12L1, MZT2A, ENTPD6, EPHB6, PEAK1, PITPNM3, RGCC, TANGO2, BRSK2, CARS2,
AK1, PPM1J, PAQR4, BCL7B, TBC1D24, COL20A1, KL, KRI1, BRWD3, GALNTL6, TAOK2, PAPSS2, JPT2, GLRA1, SLC25A37, ZMIZ1, CDPF1, CNOT6, AP1S2, SFRP2, ASB10, WWC2, OPA3, PLTP, RIPK2,
TMEM238, TLE7, RNF103-CHMP3, LGALS12, ZDHHC21, KCND1, MAGEA6, SRRM4, NYNRIN, DPEP3, CCNO, GIT1, PRTFDC1, USP22, TESK1, TMEM259, FOXP1, HRH3, HMG20A, CACNA2D4, GPR26, WT1, INHBB, PAX1, TK1,
CPSF1, SLC34A3, ANKRD62, HES2, GNG7, EEF2KMT, VPS37D, GOLGA6A, DECR2, CNOT6L, PTGR3, SAPCD2, SYT15B, LONP1, PJA1, NPAS2, FADS6, CRIM1, N4BP2, MEIS2, DLX2, ZC3HAV1L, BAIAP2, ADAM19, NOTCH3,
MAPK1, NECAB2, TRMT2A, NAT14, LCAT, PITRM1, RIMS3, HNRNPF, SYDE1, PRKAA1, TNIK, DUSP7, GNG8, CCSER2, SEPTIN11, YARS1, ERVMER34-1, UQCC5, FOXI2, CADPS2, SERTAD2, FAM228B, FLT4, HNF1B, KIF5C,
TTC6, GPR146, PTPRJ, EHD4, PLPP1, TBPL2, NUTF2, DOCK9, ZNF70, ACTR5, GARRE1, GPM6B, SH3KBP1, ACOT7, STUM, DNAH3, APIP, STRN3, LATS2, FBLN5, SNAI3, TCF24, SH3PXD2A, DENND2D, KCNA4,
NUP62, ARHGAP32, MMAB, ZNF316, SMC1A, SLC66A1, IMPA2, MKRN1, HAPSTR1, RNF19B, IGF2R, STKLD1, MMP23B, TPRG1L, TRMT1L, HCK, VAT1, AGPAT3, FOXO6, HNRNPDL, TWIST2, METAP1, PTGIS, MAGI1, ZNF385A,
BARX2, WDR53, HMX1, XPO6, AJAP1, TSPAN9, ZC3H7A, DNAJA1, APTX, GPR153, PRPF40A, PHOSPHO1, KLK13, UTF1, MARCHF4, ATP2A3, IRX1, NOTCH1, CSNK1G2, MTHFR, MAP2K3, CEP131, PEDS1, FAM47E-STBD1, NKAIN1,
MGAT5B, LIN9, FOXJ2, COL8A2, PUS7, AMOT, PTK7, ZNF761, ARHGEF25, KLK1, SEMA6B, NLRP3, MARCHF11, CLCN2, KEAP1, SHANK3, MLEC, S100A13, ATP8B2, PHF21B, ATP8A1, POPDC1, SMARCC2, RSPO4, DHRS1,
RBM15, DNASE1L1, SOAT2, ERICH1, PTCH2, NTN4, SIAH2, LY6G5C, MRPS6, SLC25A17, DHX34, BEND6, BCAS4, SH3RF1, GRHL1, TNNI2, KATNAL1, KLF15, BCL7C, LRBA, POGLUT3, SYT2, RNF144A, ARAP3, ARVCF,
HOXB5, ATP6V0A1, MYRF, KCNT1, TRIM7, PLAGL2, LRRC32, UACA, GAMT, PDLIM1, ADGRG2, POFUT1, KCNMA1, WDR1, ABCA3, CSPG4, PAXIP1, RAI14, ZNF232, CTXN1, ADORA1, AP3B2, ELFN1, INSR, MCFD2,
MATN4, ASAP1, OAZ2, NBPF10, SLC49A3, FGF13, IFNLR1, ZBTB12, PRSS22, ORAI3, METTL21A, TPM2, LMAN1, TMDD1, MOCS1, ARHGEF3, TMCC3, AMIGO1, SNAP25, SH3PXD2B, LRRC20, ALDH4A1, HOXB4, VPS54, ADAM11,
AJUBA, TFPI, ST14, ATP5PD, RAB5C, MMP17, ZNF853, MBLAC2, PPP1R14B, SMPD3, LRP3, BCAR1, DCAF15, DEAF1, ITPK1, TMEM161B, INTS12, PAG1, H1-10, NKX1-1, TLCD3A, NXPH4, CTDSP2, ABR, ZBTB39,
ACOXL, H2AB2, PLEKHD1, MAP1S, UCKL1, IQGAP2, NPIPA6, WIZ, RNASEH2A, JUP, KDM3B, THEMIS2, LRP11, MLNR, XKR4, SMAGP, USP32, ABCB9, SGSM2, SHE, SLC37A2, SIK3, ANKMY1, PKDREJ, OTUD4,
FIGLA, MYZAP, WWP1, PPP4R2, CBFA2T2, RNF152, FBXL17, LGI3, SFTPC, EFNB3, DSEL, PLEC, GRSF1, COLEC11, RAP2A, JAKMIP3, ADAMTS7, KSR2, TMEM220, STOX2, MTG2, NKD1, TNFRSF4, VSIG2, RAB2A,
EPS15L1, SLC4A7, PICALM, CRAT, MFSD2A, TIRAP, BNIP3, TKT, CC2D1B, BEND4, PCBP3, EFHD2, NCOA6, RBMXL1, KYAT3, TRIM65, KIF26B, ZDHHC14, AAMDC, KLHL32, TBL2, SUPT3H, BID, PTPRD, GNPNAT1,
TMEM120B, RAB35, SNX16, ARFGEF3, ITGA2, SENP5, LOC390937, ACTR1B, EMP3, REEP1, MAP4, PTPN9, FZD4, CHST12, NPC1, SLC9A5, CHRNA5, CALM3, CDC42EP2, UQCR11, ERGIC1, RBM38, RMC1, DNAJC13, ADAMTS5,
TPTE, SRSF12, ARPC5, GPC2, HS2ST1, MDK, PXDC1, CADM4, KIF17, GALNT10, FAM20B, HSPA8, MAP7, IRX3, DBN1, PKD1, BHLHE23, EBAG9, ZNF836, CDK17, MAP4K5, TONSL, ARHGDIA, PGGHG, DPYSL2,
UBE2W, DMRTC1, SAMD12, ZNF83, USHBP1, SSH2, RSF1, LDLRAP1, GPR180, SREBF2, PPEF1, L1CAM, A4GALT, ABITRAM, SEMA5A, CBX6, E2F1, NKIRAS1, SP5, BLACAT1, NCMAP, ZHX3, FAM78A, CD8A, ANKRD13B,
RAB1A, JSRP1, ZNF641, PIAS1, ZC3H4, ACKR4, TUBB4A, DOCK5, AHCYL2, ZNRF1, GCLM, SYP, GNB2, ZNF665, MATN3, POMC, SAMD4B, MMP28, NLGN1, NEFM, VAV3, PCBD2, APRT, FAM86B2, FAM86B1,
SOCS1, CDH24, MTA3, NOS1AP, SHC1, SOX12, UBE2O, CACNA2D3, LGALS7B, TTL, TP53INP1, LAMA5, DHCR7, KRTCAP3, MED6, EXOC2, RAP1GAP2, WDR77, MCAM, NCOR2, TMEM185B, LURAP1, PIP4K2B, SH3BGRL, PDLIM4,
LRCH4, CACNA2D2, RAPH1, BSPRY, CUX1, C1QL1, MAFG, AMN1, RASEF, ATP11A, DDTL, URGCP-MRPS24, EDEM1, WWP2, PTMS, MTCH2, LRRTM1, RNF130, FHOD1, RELCH, TBC1D9B, BTBD6, COL22A1, TFAP2C, APBB1,
TSTD1, FOXN4, TMEM9B, ITPKC, CERS3, TMEM214, STOM, ACAA2, SFPQ, RAB11FIP2, PLEKHA5, UCP2, UNKL, TMEM187, FAM20A, SEZ6L2, PROC, CORIN, KLHL29, RARG, NPTX1, NDRG2, CATSPERG, BAHD1, ERLN,
ANXA11, PIGP, MYLIP, TBXA2R, DENND2A, ABCA2, ATP6V0C, TNNT3, GJD2, POLRMT, CUL7, CPNE5, RASD1, GLS2, ENPP5, CDC37, LGI2, GINS1, ABHD12, CBX4, ITGA5, DNAJB14, PNMA6A, SPIRE1, IQCC,
MTSS1, KCTD15, MATCAP1, PACS1, ARFGEF1, FRMD1, ENTREP3, YBX3, NUCB2, MINDY4, NEUROG3, HDAC10, HYKK, KANTR, SOCS3, WRAP73, DCTN2, TMEM134, CNMD, RTKN2, DSC3, SLC15A1, FAM3A, GCGR, CD248,
AP3D1, MOCOS, UNC13A, EMP2, CARNMT1, PGM3, PSD2, CACUL1, MDGA2, RAPGEF5, SPESP1, H2AC11, AK8, DBX2, DHX58, FOSL2, TEAD2, IGSF9B, SCNN1G, HECW2, ARHGAP36, ADAMTS17, GREP1, FREM3, MORC4,
SYCE2, RGPD6, NTRK3, GLDC, CCDC71L, ANKRD37, ACTA1, MYLK, SYDE2, DISP3, CDC42BPG, COL24A1, PRSS57, CMBL, ANKDD1A, LMX1B, POPDC3, INAFM2, STX16, RARRES1, FHIP1A, ADRA2C, REM2, PKNOX2, PLEKHH3,
GREB1, GPR50, TOB1, BRINP3, SMIM38, EIF4E3, DOK5, WSB2, ASF1B, POLR2H, FOXD2, FXYD7, DAZ3, DAZ1, SHISA5, FKBP8, COX17, NIFK, CXCL3, REEP6, RNF223, HCN2, KRTAP10-1, HS3ST2, ZFAND5,
ANKRD30A, PFN4, EGLN2, ANKRD27, JUND, ESPN, SLC24A4, CCDC6, EGFL7, PHACTR3, CDK4, GNS, TBC1D30, SOX5, KALRN, SVBP, RASGRP2, DOCK2, BLTP3B, CCBE1, OSGIN1, POLD1, HOXA5, PDGFA, RPRM,
PPIA, FRMD5, ZNF783, FOXE1, TRIM24, WASF1, ZNF699, VPS18, ABL1, SARAF, KRT8, FEM1C, MYO5A, PWP2, FIZ1, KIAA1755, ZNF677, ZNF48, INPP5E, ZNF492, STBD1, MAPK8IP1, YWHAZ, XKR5, AKR7A2,
PELI1, MYO5B, SEC61A2, TMEM275, LPIN2, STYXL1, CYFIP1, SEMA7A, CDAN1, LRRC45, CBFB, PFKM, ATP5PF, UBE2Q2, ST8SIA2, PDXK, RC3H1, LONRF1, SMIM14, CCDC71, KCNH6, MPND, RPS6KL1, GRB14, CCDC78,
CARD10, PPHLN1, YAF2, RIBC2, SMC1B, KRABD3, MTCH1, TRERF1, ARL8A, MGRN1, RGS10, FAM199X, SYNGR4, TSPAN14, DIXDC1, BRI3BP, ADGRL1, CYP26B1, C1QL3, LIX1L, NDN, TCF20, MSANTD3-TMEFF1, HAND2, FRMPD1,
DESI2, RYK, COA8, RPL15, PRRC1, MIDN, CPNE7, C5, SPG21, FNDC11, KLF13, KIF13A, SERTAD4, GJB2, CEP19, MSX1, BCL3, RAB31, GRIN2C, LARP6, B4GALNT1, SLC1A5, XRCC1, GPC4, FAM81A,
TMED7-TICAM2, FRAT2, C2CD5, EPN2, FLVCR2, CHST8, ZNF318, HDAC4, MACROD1, RASAL1, MIEN1, DCUN1D5, TVP23A, USP39, PJVK, AMPH, ACVR1B, PLK3, DDIT3, NYAP1, MN1, PODXL2, FAXC, PRKRA, LMTK1,
CIB1, CELF4, FAM124A, KCNH4, CCNL2, LCA5L, CPEB2, EDC4, KCNC1, ASAP2, HS3ST4, TMCO4, RAB42, ZNF10, TMEM143, RPL22, GATA6, WBP1, LINGO3, LIN7B, BAZ2A, ANOS1, MAEL, MATCAP2, NUBP2,
RNF24, CYP4F22, PTPRU, LMF1, DUSP9, PTTG1IP, IER5L, HCFC1R1, WASHC1, IRX4, OOEP, U2AF1L4, HSF4, USP24, CLIC3, DUSP3, NETO2, NADK2, CHST2, GOLGA6L1, RNF217, ADAMTS15, GPR135, BTG2, ADCYAP1R1,
TADA2A, DYRK1B, NOP9, HOOK1, KIAA0930, TRIM25, PBX4, SWAP70, PRKCQ, JOSD1, HLF, HMX3, SDCCAG8, CNOT4, PSTPIP2, ELOF1, RGS17, ILDR2, REL, FBH1, ZNF775, DGKZ, LRMDA, CDC25C, GOLGA8G,
HS3ST5, STXBP5, TEX14, IGBP1C, HSP90AA1, RRAGD, NKX2-2, RAB28, PHPT1, PAGR1, ARHGAP42, HS6ST1, SPMAP2L, REST, PHIP, FEV, ATP7B, ALG11, RAB8A, NPY1R, MAP2K2, SOCS6, GSDME, CFL2, L3MBTL4,
KCNK15, PSMG2, KISS1R, PABPN1, PTGES3, THSD8, HPN, THAP12, GVQW3, NFKBIA, MED15, ZNF320, VASP, FBXO39, OGFRL1, CFAP46, EPHB2, PEDS1-UBE2V1, SRSF2, HSF5, CMIP, RHOU, IGDCC3, FAM220A, SMIM10L3,
UBE2N, TMTC4, DNAH10, SCX, VIL1, SULT4A1, MSANTD2, CAVIN3, MIXL1, ACSS1, SVEP1, PRPH2, ABHD6, DNMT1, GMDS, KCNA6, DNAJC30, BUD23, RHOXF2B, SLC22A3, WDR86, PIK3C2A, AXL, ZNF212, LRRFIP1,
FAM168A, GOLGA8M, CUEDC2, ZYG11B, MAP3K8, CCZ1B, GOT2, PLEKHG4B, NUMBL, ANAPC2, ADCY2, PTRH1, ARL2, HOXC9, PPP1R9B, NACAD, LMX1A, LDB2, KLHL34, DENND1B, GRK2, PTGFRN, KCNIP4, STARD3, SHCBP1L,
ANKRD13D, SMIM32, NDST3, GAREM1, BCL2, ICAM5, QSER1, EMILIN3, CERS6, SEC14L3, ALKAL1, PTPRA, HAS2, GEMIN4, B3GNT4, NELL1, ADCK5, STAU1, RBX1, GPER1, MRGPRE, TBL1Y, PPM1H, FAM110D, APOA1,
TRAPPC9, ZNF57, NLRP4, RDX, TOX3, RAD51C, IQSEC3, MRPL20, ALKBH2, SLC41A1, FZD9, SPTB, ZNF841, ZNF432, KAT2A, DCTD, GOLGA3, TRIM52, DOCK11, BUB1B-PAK6, HOXA13, RRBP1, FAM120B, R3HDM2, CYBC1,
TMBIM6, DCAF12L2, KCNV1, ZIC2, SYTL4, SLC7A6, MLST8, ENO3, MXRA5, AAMP, C1QTNF5, CPVL, KCTD17, PTPRCAP, AGXT, RADIL, SNX6, CPXM1, DNMT3B, ADAMTS9, RIIAD1, ATAD3A, IFNL3, MFSD6, BARD1,
ZNF503, SMOX, ZNF696, NPRL2, INTS4, CYP2W1, SLC26A8, NMU, APOC2, CSNK1D, GDPD3, WTIP, SGTB, F2R, ADCY9, LYSMD4, WNT7A, HMG20B, FNTA, NCCRP1, MYBL1, ERG, CIZ1, EML4, DMWD,
SPINK2, KMT2A, CEMP1, IQANK1, JMJD1C, SNX22, TDRD7, PLA2G15, DMBX1, MFSD6L, ATP9B, TMCO1, PKIA, KRTAP5-11, KCNQ4, MBOAT7, EFR3B, ZCCHC2, WNK4, KCTD19, LRRC36, GALNS, OST4, SF3B6, RHBDF2,
ADGRD2, NDUFB11, ITGA3, CHCHD7, H2AX, INPP5A, NEK1, ALDH2, WNK3, ERC2, ATG4B, THAP4, ZNF385C, CTDNEP1, OAZ1, PRPF6, MOSPD1, ZC3H3, PPP2R5E, ENPP6, KDM5A, FNIP1, MYDGF, YPEL5, GGT7,
PDS5B, BARX1, SERPINB1, FBRSL1, TBC1D4, RGL2, SBNO1, SPMIP4, ZNF616, TRIM67, TRANK1, CDIP1, HAUS8, DNAJC3, PNMA1, XKR7, ZSCAN18, PRKCB, SLC41A2, TMEM231, CORO6, TSEN54, DKKL1, HOATZ, NDE1,
MARF1, ADAMTS8, ZFTRAF1, NALCN, SLC37A4, ZFP62, XKR9, LACTB2, TLE6, OLFM2, SIN3B, PDIA2, DTNB, GJD3, TRAK1, GNG3, TMEM250, ADRA1D, ACER2, ADAMTSL4, SYNCRIP, FITM2, PEG10, SGCE, ZAR1,
DACH1, RHOG, DMTN, BAIAP3, PRIMA1, CAPNS1, CCDC88C, PIGN, GCHFR, RIMS2, CDC42BPA, HRK, NABP1, YWHAH, FBXW5, TMEM131, TTLL10, PLIN3, STAC, KLF2, PPIB, ENKD1, MTA1, LDLRAD3, SNED1

Set: KLF7
Kruppel-like factor 7 (ubiquitous). The protein encoded by this gene is a member of the Kruppel-like transcriptional regulator family. Members in this family regulate cell proliferation, differentiation and survival and contain three C2H2 zinc fingers at the C-terminus that mediate binding to GC-rich sites. This protein may contribute to the progression of type 2 diabetes by inhibiting insulin expression and secretion in pancreatic beta-cells and by deregulating adipocytokine secretion in adipocytes. A pseudogene of this gene is located on the long arm of chromosome 3. Alternative splicing results in multiple transcript variants. [provided by RefSeq, Aug 2012] (NCBI Entrez Gene Database, 8609)
Link: https://ncbi.nlm.nih.gov/gene/8609
